Paranoid Schizophrenia
Homo sapiens, DisGeNET, curated associations

UMLS: C0036349
Class: Mental or Behavioral Dysfunction

Associated genes (13):
- TNFRSF1B (TNF receptor superfamily member 1B): score 0.33; PSYGENET; 1 papers
- TPH2 (tryptophan hydroxylase 2): score 0.33; PSYGENET; 1 papers
- DPYSL2 (dihydropyrimidinase like 2): score 0.32; CTD; 1 papers
- HLA-A (major histocompatibility complex, class I, A): score 0.32; PSYGENET; 1 papers
- HSPA1A (heat shock protein family A (Hsp70) member 1A): score 0.32; PSYGENET; 1 papers
- IFNG (interferon gamma): score 0.32; PSYGENET; 1 papers
- NTRK2 (neurotrophic receptor tyrosine kinase 2): score 0.32; PSYGENET; 1 papers
- ALDH3B1 (aldehyde dehydrogenase 3 family member B1): score 0.31; PSYGENET; 1 papers
- CCKAR (cholecystokinin A receptor): score 0.31; PSYGENET; 1 papers
- IL2 (interleukin 2): score 0.31; PSYGENET; 1 papers
- YWHAZ (tyrosine 3-monooxygenase/tryptophan 5-monooxygenase activation protein zeta): score 0.31; PSYGENET; 1 papers
- CALR (calreticulin): score 0.30; PSYGENET; 1 papers
- HLA-DRB4 (major histocompatibility complex, class II, DR beta 4): score 0.30; PSYGENET; 1 papers
